# inositol-1,4,5-trisphosphate 5-phosphatase activity

Organism: Candida albicans SC5314
Source: Gene Ontology annotations
Aspect: molecular function
Evidence codes: IBA biological aspect of ancestor; IEA electronic annotation

Catalysis of the reaction: 1D-myo-inositol 1,4,5-trisphosphate + H2O = 1D-myo-inositol 1,4-bisphosphate + phosphate.

Genes annotated directly (2):
- INP51 (phosphoinositide 5-phosphatase): enables, IBA
- INP52: enables, IEA; IBA

Identifier: GO:0052658
Parent terms: is a inositol-polyphosphate 5-phosphatase activity
